# positive regulation of intracellular protein transport (GO:0090316)

Organism: Caenorhabditis elegans
Source: WormEnrichr library GO Biological Process AutoRIF Predicted zscore
Set type: genes predicted for the term from their co-expression with genes already linked to it

Genes (200):
atgp-1, pmk-3, C17H11.6, sup-12, F10G8.8, F20C5.6, rgl-1, tag-196, ftt-2, plx-2, pqn-18, R04E5.8, unc-108, egal-1, F57G12.1, slo-1, magu-2, ZC443.3, rho-1, F26F12.3, F33G12.6, F57A8.1, gid-2, C05E11.3, ephx-1,
somi-1, C05A9.2, mig-10, hpk-1, inx-5, zfh-2, cpna-5, F40B5.2, K09F5.6, wrk-1, tpa-1, miz-1, ncx-3, dep-1, toca-1, ldb-1, pros-1, cwn-2, F43B10.1, sqst-1, arrd-25, epn-1, syg-2, let-526, pptr-1,
unc-115, csnk-1, apb-1, unc-43, unc-44, shn-1, atf-6, set-19, ptp-3, zfp-1, F11D5.1, flcn-1, kal-1, klc-2, C11E4.6, syd-2, unc-129, dgn-1, F38B6.6, bam-2, frm-3, ncam-1, C33D9.6, asd-2, T19C3.4,
vhp-1, sma-9, M02E1.1, rsbp-1, Y43F8C.3, lrch-1, skr-19, unc-6, efn-2, aex-3, ctbp-1, dct-1, F54E4.3, fmil-1, rig-3, vab-3, Y54G2A.26, F52G3.1, cst-1, let-60, kpc-1, hlb-1, apl-1, puf-9, afd-1,
alg-1, tmem-184, dpy-27, lin-17, nhr-25, iff-2, egl-44, kin-20, ajm-1, elt-3, tax-6, spc-1, sdn-1, soc-2, T13H5.1, egl-19, cfi-1, T28D6.4, sek-1, Y97E10AR.1, madd-2, C29H12.6, smp-1, exc-7, ceh-20,
C35E7.4, tag-278, unc-83, attf-4, W06H8.6, ptp-1, dpy-23, cey-1, apa-2, bed-2, unc-1, syd-9, ptrn-1, F42C5.9, nra-3, pitp-1, mig-15, hlh-30, eat-16, pqn-53, ttyh-1, unc-73, sem-4, scd-1, ddr-1,
F54C8.6, K04B12.2, syd-1, frm-7, W03G11.4, lin-1, grk-1, rsf-1, nsy-1, nsy-4, magu-4, dlg-1, T14B1.1, pha-4, casc-3, hda-4, K10C3.4, jmjd-3.1, inx-1, jph-1, nlr-1, B0198.3, ZK287.1, mab-31, sup-37,
nhr-3, spv-1, lgl-1, hif-1, ttx-1, F14B8.5, Y64G10A.7, daf-19, nhr-1, zag-1, ttbk-7, gmeb-1, pab-2, C02B10.3, gpb-1, C16H3.3, fln-2, egl-30, dsh-1, lin-59, pes-4, rig-1, ddr-2, unc-70, R03H10.2
